Gene set: H3K27me3_CD4 Naive Primary Cells
Species: Homo sapiens
Database: Harmonizome dataset Roadmap Epigenomics Histone Modification Site Profiles
Set type: histone modification site profile
Association: gene-histone modification site profile associations by modification of histone near gene in cell or tissue
Measurement: histone DNA-binding by ChIP-seq

Genes (325):
ABCA1, ABHD12B, ADAM23, ADAMTS1, ADAMTS14, ADAMTS3, ADAMTS7, ADAMTS8, ADAP2, AK4, ART1, ATCAY, ATOH7, BAIAP2L1, BAMBI, BARHL1, BCO2, BOC, C7, CA14, CA3, CABLES1, CACNA1E, CACNB4, CALD1,
CALHM4, CAPS2, CAVIN1, CCDC54, CCN1, CCSER1, CD1B, CD300LD, CD302, CDH3, CGNL1, CHRDL2, CHRM4, CHRNB2, CHST1, CHST4, CLPSL2, CNPY1, COL12A1, COL1A2, COL28A1, COL8A1, CPA2, CPNE4, CPNE5,
CR1L, CR2, CRH, CRNKL1, CTNNA3, CTTNBP2NL, CXCL3, CYP11A1, DAPL1, DBX1, DCHS1, DGKZ, DIRAS2, DKK3, DLX3, DPF3, DRAXIN, DRC11, DSG2, EBF2, EBI3, EFCC1, EFHC1, EFNB3, ELOVL7,
EPHB2, ERC2, ETV4, EVA1A, F2RL1, FA2H, FAM110B, FAM162B, FAM78B, FBLN2, FEZ1, FGB, FLNC, FOXN4, FSTL1, FXYD6, G0S2, GAD1, GAREM2, GBX1, GCAT, GCKR, GCOM1, GDF6, GJB6,
GKN2, GLT1D1, GLYATL1, GMPR, GNAS-AS1, GNG4, GPR161, GPR83, GPRC5B, GRIN3A, GRM8, GXYLT2, HAND1, HAP1, HAPLN1, HAS3, HES1, HES3, HES5, HES7, HEYL, HFM1, HIGD1A, HOXA3, HS3ST1,
HTR1B, ICOSLG, IHH, INAVA, INHBA, ITIH2, JAM2, JPH4, KCNJ8, KCNN1, KCNT2, KIF26B, KLF15, KREMEN1, KREMEN2, KRTAP2-1, KRTAP9-3, LAMA4, LATS2, LCA5, LGMN, LHX8, LOC100131257, LOC100288974, LOC100506368,
LOC285768, LOX, LPAR3, LRFN5, LRGUK, LRRC10B, LRRK1, LYN, MACF1, MAD2L2, MAK, MAP1B, MARCHF3, MARK1, MATN3, MCAM, MCEMP1, MCIDAS, MCOLN3, MEDAG, MEIS1, MERTK, MIR15B, MIR4488, MMP28,
MPP2, MPPED2, MRGPRX1, MS4A4A, MT1H, MT1JP, MTHFD2L, MTUS1, MYO1B, MYO3A, MYT1, MYZAP, NCKAP1, NEK5, NETO2, NFE2, NHEG1, NIPAL2, NKAIN2, NKX2-3, NMS, NOTUM, NOVA2, NPHS2, NPNT,
NPPB, NPPC, NPTX1, NR2F1, NRP1, NRP2, NT5C1A, OLIG1, OR10A7, OR1N2, OR52E4, OR6X1, PACSIN3, PADI2, PAK6-AS1, PALMD, PCDHGA10, PDE9A, PGCKA1, PIP, PKDCC, PLD5, PLEKHH3, PLLP, PLOD2,
PNOC, PODXL, POMC, POPDC3, PPIC, PPP1R1A, PPP1R9A, PREX2, PRKG1, PRKG2, PRNT, PRSS35, PSD2, PTPN14, PTPRU, PYDC1, QRFPR, RARB, RASSF5, RBMS2, RDH13, RELN, RFX6, RGS6, RIMKLA,
RNASE1, RNF126P1, RNF150, RTKN, RTKN2, RUSC2, RXFP2, SACK1F, SAMD14, SCUBE1, SDC3, SEC14L2, SH3PXD2B, SHE, SHISA3, SHISA8, SHISAL2B, SHROOM3, SIX3, SLC12A5, SLC1A3, SLC22A23, SLC24A2, SLC35G2, SLC40A1,
SLC60A1, SLC6A4, SLC7A14, SLITRK1, SMAD9, SMO, SNORD114-7, SNX9, SOWAHB, SP9, SPARC, SPINK1, SPRR2E, SPRY1, SPRY4, ST6GALNAC2, STEAP2, SULT4A1, SYN2, SYNGR1, SYT12, SYT7, TBX20, TBX3, TBXT,
TDRD10, TLCD3B, TLCD4-RWDD3, TLR2, TMED11P, TMEFF1, TMEM121B, TMEM145, TMEM151B, TMEM178A, TMEM215, TMEM52B, TRIM71, TTYH1, USP43, VIPR2, VSTM2B, VWA5B1, YBX3P1, ZC3H13, ZNF204P, ZNF358, ZNF629, ZNF804A, ZYG11A
